# SIN3A_A549_hg19_1 (part 1 of 3)

Organism: Homo sapiens
Source: Harmonizome dataset ENCODE Transcription Factor Binding Site Profiles
Set type: transcription factor binding site profile
Association: gene-transcription factor binding site profile associations by binding of transcription factor near transcription start site of gene in cell line
Measurement: transcription factor DNA-binding by ChIP-seq

Genes (7972):
AAAS AAGAB AAK1 AAMDC AAMP AAR2 AARS1 AARSD1 AASDH AASDHPPT AATF ABCA1 ABCA11P ABCA15P ABCA17P ABCA3 ABCA5 ABCB10 ABCB6 ABCB8 ABCC10 ABCC2 ABCC3 ABCD3 ABCD4
ABCE1 ABCF2 ABCF3 ABCG2 ABHD10 ABHD12 ABHD13 ABHD15 ABHD17B ABHD17C ABHD18 ABHD2 ABHD4 ABHD5 ABITRAM ABR ABT1 ABTB2 ABTB3 ACAA1 ACACA ACAD10 ACADSB ACADVL ACAP2
ACAP3 ACAT1 ACBD3 ACBD4 ACBD5 ACBD6 ACCS ACD ACE ACIN1 ACLY ACO2 ACOT13 ACOT2 ACOT7 ACOT8 ACOT9 ACOX1 ACOX3 ACP1 ACP2 ACP6 ACSL3 ACSS1 ACSS2
ACTB ACTG1 ACTMAP ACTN1 ACTN3 ACTN4 ACTR10 ACTR1A ACTR2 ACTR3 ACTR5 ACTR6 ACTR8 ACY1 ACYP1 ACYP2 ADA ADAM10 ADAM15 ADAM17 ADAM9 ADAMTS10 ADAMTS17 ADAR ADAT1
ADAT2 ADAT3 ADCK1 ADCK5 ADGRF3 ADGRG6 ADH5 ADI1 ADIPOR2 ADISSP ADK ADM ADNP ADO ADORA2B ADPGK ADPRM ADPRS ADRA1D ADRM1 ADSL ADSS1 ADSS2 AEN AFF1
AFF4 AFG2A AFG3L1P AFMID AFTPH AGAP11 AGAP3 AGBL3 AGBL5 AGFG1 AGFG2 AGGF1 AGK AGO2 AGO3 AGPAT2 AGPAT5 AGPS AGR2 AGTPBP1 AGTRAP AHCTF1 AHCYL2 AHI1 AHI1-DT
AHNAK AHNAK2 AHR AHSA1 AHSA2P AIDA AIFM1 AIMP2 AIP AIRIM AJM1 AJUBA AK3 AK7 AK8 AKAP1 AKAP10 AKAP11 AKAP12 AKAP13 AKAP8 AKAP8L AKAP9 AKIRIN2 AKR1B1
AKR1B10 AKR1B15 AKR1C1 AKT1S1 AKT2 ALAD ALCAM ALDH16A1 ALDH1A1 ALDH2 ALDH3A1 ALDH3A2 ALDH3B1 ALDH4A1 ALDH6A1 ALDH7A1 ALDH9A1 ALDOA ALG1 ALG10 ALG10B ALG14 ALG2 ALG3 ALG5
ALG8 ALKBH1 ALKBH2 ALKBH3 ALKBH5 ALKBH6 ALMS1 ALOXE3 ALS2 ALYREF AMACR AMD1 AMDHD1 AMDHD2 AMIGO2 AMMECR1L AMN1 AMOTL2 AMPD2 AMZ2 AMZ2P1 ANAPC1 ANAPC10 ANAPC11 ANAPC13
ANAPC15 ANAPC16 ANAPC2 ANAPC5 ANAPC7 ANG ANGEL2 ANGPTL5 ANKAR ANKEF1 ANKFY1 ANKHD1 ANKHD1-EIF4EBP3 ANKIB1 ANKLE2 ANKMY2 ANKRA2 ANKRD1 ANKRD11 ANKRD12 ANKRD13A ANKRD13B ANKRD13C ANKRD13C-DT ANKRD13D
ANKRD16 ANKRD17 ANKRD18A ANKRD2 ANKRD24 ANKRD26 ANKRD27 ANKRD30BL ANKRD33B ANKRD36 ANKRD36B ANKRD37 ANKRD39 ANKRD40 ANKRD42 ANKRD44 ANKRD46 ANKRD49 ANKRD50 ANKRD52 ANKRD9 ANKS1A ANKS3 ANKZF1 ANLN
ANO6 ANO8 ANP32A ANP32B ANP32E ANTKMT ANTXR1 ANXA1 ANXA11 ANXA2 ANXA2R ANXA4 ANXA5 ANXA7 AOPEP AP1AR AP1G1 AP1G2 AP1M1 AP1S1 AP1S2 AP1S3 AP2A1 AP2B1 AP2S1
AP3B1 AP3B2 AP3D1 AP3M1 AP3M2 AP3S1 AP3S2 AP4B1 AP4E1 AP4M1 AP4S1 AP5M1 AP5S1 AP5Z1 APAF1 APBA3 APBB3 APC APEH APEX1 APH1A APIP APLF APMAP APOC1
APOE APOLD1 APOM APOO APOOL APPBP2 APPL1 APPL2 APRT APTX AQP11 AQP3 AQR ARAF ARAP1 ARB2A ARCN1 AREL1 ARF1 ARF3 ARF4 ARF5 ARF6 ARFGAP1 ARFGAP2
ARFGAP3 ARFGEF1 ARFGEF2 ARFIP2 ARG2 ARHGAP1 ARHGAP11A ARHGAP11B ARHGAP12 ARHGAP19 ARHGAP19-SLIT1 ARHGAP21 ARHGAP24 ARHGAP26 ARHGAP33 ARHGAP5 ARHGAP5-AS1 ARHGDIA ARHGEF1 ARHGEF17 ARHGEF2 ARHGEF28 ARHGEF39 ARID1A ARID2
ARID3B ARID4A ARID4B ARIH1 ARK2N ARL1 ARL13B ARL14EP ARL15 ARL16 ARL17A ARL2 ARL2-SNX15 ARL2BP ARL3 ARL4A ARL4C ARL4D ARL5B ARL6 ARL6IP1 ARL6IP4 ARL6IP5 ARL6IP6 ARL8A
ARL8B ARMC1 ARMC10 ARMC5 ARMC6 ARMC7 ARMC9 ARMCX5 ARMCX5-GPRASP2 ARMH3 ARNT ARPC1A ARPC1B ARPC2 ARPC3 ARPC4 ARPC4-TTLL3 ARPC5 ARPC5L ARPP19 ARRB1 ARRB2 ARRDC1 ARRDC1-AS1 ARRDC2
ARRDC3 ARSK ARV1 ASAH1 ASAP1 ASAP2 ASB1 ASB16-AS1 ASB3 ASB6 ASB7 ASB8 ASB9 ASCC1 ASCC3 ASF1B ASH1L ASH2L ASL ASNS ASNSD1 ASPH ASPHD1 ASPM ASPSCR1
ASTE1 ASXL1 ASXL2 ATAD1 ATAD2 ATAD2B ATAD3A ATAD5 ATE1 ATF1 ATF2 ATF4 ATF5 ATF6 ATF6B ATF7 ATF7IP ATG10 ATG101 ATG12 ATG13 ATG14 ATG16L1 ATG16L2 ATG2A
ATG3 ATG4A ATG4B ATG4C ATG5 ATG7 ATG9A ATIC ATL1 ATL2 ATL3 ATM ATN1 ATOSA ATOSB ATOX1 ATP1B1 ATP1B3 ATP23 ATP2A1 ATP2A2 ATP2A3 ATP5F1B ATP5F1C ATP5F1E
ATP5MC1 ATP5MC2 ATP5MC3 ATP5ME ATP5MF ATP5MF-PTCD1 ATP5MG ATP5MJ ATP5MK ATP5PB ATP5PD ATP6V0A1 ATP6V0A2 ATP6V0B ATP6V0C ATP6V0D1 ATP6V0E1 ATP6V0E2 ATP6V1C1 ATP6V1D ATP6V1G1 ATP6V1G2 ATP6V1H ATP8B3 ATPAF2
ATPSCKMT ATR ATRAID ATRIP ATRN ATXN1 ATXN1L ATXN2 ATXN2L ATXN3 ATXN7L1 ATXN7L3 ATXN7L3B AUNIP AUP1 AURKA AURKAIP1 AURKB AVEN AVL9 AVPI1 AXDND1 AXL AZI2 AZIN1
B2M B3GALNT2 B3GALT4 B3GAT3 B3GNT1 B3GNT9 B4GALNT1 B4GALT1 B4GALT3 B4GALT4 B4GALT7 B9D1 B9D2 BABAM2 BACC1 BACE1 BAD BAG1 BAG4 BAG5 BAHCC1 BAIAP2 BAMBI BANF1 BANP
BARD1 BARHL1 BASP1 BASP1-AS1 BATF2 BAX BAZ1A BAZ1B BAZ2A BAZ2B BBC3 BBIP1 BBLN BBOF1 BBS1 BBS10 BBS12 BBS2 BBS4 BBS5 BBS9 BCAM BCAR3 BCAS3 BCAT2
BCCIP BCDIN3D BCKDHA BCL10 BCL11A BCL11B BCL2L1 BCL2L11 BCL2L12 BCL2L2 BCL2L2-PABPN1 BCL3 BCL6 BCL6B BCL7A BCL7B BCL7C BCL9L BCLAF1 BCS1L BDKRB2 BDNF-AS BDP1 BECN1 BET1
BET1L BFAR BHLHE40 BICC1 BICD1 BICD2 BICDL1 BICDL3P BICRA BIN3 BIRC2 BIRC3 BIRC5 BIRC6 BKGD BLCAP BLM BLMH BLOC1S1 BLOC1S1-RDH5 BLOC1S2 BLOC1S3 BLOC1S6 BLTP2 BLTP3B
BLVRB BLZF1 BMAL1 BMF BMI1 BMPR1A BMPR2 BMS1 BMS1P4 BNIP1 BNIP2 BNIP3 BNIP3L BOD1 BOD1L1 BOLA1 BOLA2 BOLA2B BOLA3 BOLA3-DT BOP1 BORCS5 BORCS6 BORCS7 BORCS7-ASMT
BORCS8 BORCS8-MEF2B BPGM BPNT1 BPTF BRAF BRAP BRCA1 BRCA2 BRCC3 BRD10 BRD3 BRD3OS BRD8 BRD9 BRF2 BRI3BP BRIP1 BRIX1 BRK1 BRMS1 BRMS1L BROX BRPF1 BRSK2
BSCL2 BSDC1 BSG BTBD1 BTBD10 BTBD7 BTD BTF3 BTG1 BTN3A2 BTRC BUB1 BUB1B BUD23 BUD31 BYSL BZW1 BZW2 C10orf88 C10orf95 C11orf24 C11ORF48 C11orf58 C11orf68 C11orf71
C12orf43 C12orf57 C12orf60 C14orf119 C15orf40 C15orf61 C16orf46 C16orf95 C17orf100 C17orf58 C17orf75 C18ORF21 C18orf32 C19orf12 C19orf25 C19orf33 C19orf47 C19orf48P C19orf73 C1D C1GALT1 C1orf159 C1orf198 C1orf220 C1orf35
C1orf50 C1orf53 C1orf56 C1orf74 C1QBP C1QL4 C1RL C1RL-AS1 C20orf144 C20orf96 C21orf58 C22orf23 C22orf46P C2CD3 C2CD5 C2orf42 C2orf68 C2orf69 C2orf76 C3orf38 C3orf52 C4orf46 C5orf15 C5orf22 C5orf24
C5orf34 C6orf120 C6orf52 C6orf89 C7orf25 C7orf57 C8G C8orf33 C8orf44 C8orf44-SGK3 C8orf58 C8orf76 C8orf82 C9orf163 C9orf40 C9orf43 C9orf72 C9orf78 C9orf85 CA11 CA12 CA5BP1 CAAP1 CABYR CACNA1G
CACNA1S CACNA2D1 CACNB1 CACNB3 CACNG6 CACTIN CACUL1 CACYBP CAD CADM1 CAGE1 CALCOCO1 CALCOCO2 CALM1 CALM2 CALM3 CALR CALU CAMK1D CAMK2D CAMK2N1 CAMKK1 CAMKK2 CAMKMT CAMLG
CAMSAP2 CAMTA2 CAND1 CANX CAP1 CAPN10 CAPN15 CAPN2 CAPNS1 CAPRIN1 CAPRIN2 CAPZA1 CAPZA2 CARD19 CARD8 CARD8-AS1 CARF CARHSP1 CARNMT1 CARS1 CARS2 CASC2 CASC3 CASKIN2 CASP3
CASP7 CASP8 CASP8AP2 CASP9 CAST CASTOR1 CASTOR2 CASTOR3P CAT CATSPERD CATSPERE CATSPERG CATSPERZ CAV1 CAV2 CAVIN1 CBFB CBLB CBLL1 CBX1 CBX3 CBX4 CBX5 CBX6 CBX8
CBY1 CC2D2B CCAR2 CCDC107 CCDC12 CCDC121 CCDC126 CCDC137 CCDC138 CCDC14 CCDC142 CCDC144BP CCDC144CP CCDC146 CCDC148 CCDC15 CCDC150 CCDC157 CCDC171 CCDC174 CCDC18 CCDC184 CCDC186 CCDC191 CCDC25
CCDC34 CCDC38 CCDC40 CCDC43 CCDC47 CCDC51 CCDC57 CCDC59 CCDC6 CCDC61 CCDC7 CCDC77 CCDC78 CCDC80 CCDC83 CCDC85B CCDC85C CCDC86 CCDC87 CCDC88A CCDC9 CCDC90B CCDC93 CCDC97 CCN1
CCN2 CCNA2 CCNB1 CCNB2 CCNC CCND1 CCND3 CCNDBP1 CCNE1 CCNE2 CCNG2 CCNI CCNJ CCNK CCNL1 CCNL2 CCNO CCNT1 CCNT2 CCNYL1 CCP110 CCPG1 CCS CCT2 CCT3
CCT4 CCT5 CCT6A CCT6A2P CCT6B CCT7 CCT8 CCZ1B CD109 CD151 CD160 CD164 CD24 CD274 CD2BP2 CD320 CD44 CD46 CD55 CD63 CD68 CD8A CDC123 CDC14A CDC16
CDC20 CDC20B CDC25A CDC25B CDC25C CDC26 CDC27 CDC37 CDC37L1 CDC42 CDC42EP1 CDC42EP2 CDC42EP3 CDC42EP4 CDC42SE1 CDC45 CDC50A CDC5L CDC6 CDC7 CDC73 CDCA2 CDCA3 CDCA4 CDCA5
CDCA7 CDCA8 CDH24 CDHR2 CDIP1 CDIPT CDK1 CDK10 CDK11A CDK11B CDK12 CDK13 CDK16 CDK17 CDK19 CDK2 CDK20 CDK2AP2 CDK4 CDK5 CDK5RAP1 CDK5RAP3 CDK6 CDK7 CDK9
CDKL1 CDKL3 CDKL5 CDKN1B CDKN2AIP CDKN2C CDKN2D CDKN3 CDNF CDR2L CDS2 CDT1 CDV3 CEACAM1 CEACAM5 CEBPA CEBPB CEBPG CEBPZ CECR7 CELF1 CELF6 CELSR3 CEMIP2 CEMP1
CENPA CENPB CENPBD1P CENPE CENPF CENPH CENPI CENPK CENPL CENPM CENPN CENPO CENPP CENPQ CENPS CENPS-CORT CENPT CENPU CENPV CENPW CEP104 CEP120 CEP126 CEP131 CEP135
CEP162 CEP170 CEP192 CEP20 CEP250 CEP290 CEP350 CEP41 CEP43 CEP44 CEP55 CEP57 CEP57L1 CEP63 CEP68 CEP70 CEP76 CEP78 CEP83 CEP85 CEP89 CEP95 CEP97 CERCAM CERK
CERS5 CERS6 CERT1 CES2 CETN3 CETN4P CFAP119 CFAP144 CFAP184 CFAP20 CFAP210 CFAP263 CFAP298 CFAP36 CFAP410 CFAP418 CFAP43 CFAP46 CFAP52 CFAP53 CFAP57 CFAP58 CFAP61 CFAP65 CFAP69
CFAP97D1 CFDP1 CFL1 CFL1P1 CFLAR CGB7 CGGBP1 CHAC1 CHAC2 CHAF1A CHCHD1 CHCHD10 CHCHD2 CHCHD3 CHCHD4 CHCHD5 CHCHD6 CHCHD7 CHD1L CHD2 CHD3 CHD8 CHD9 CHEK1 CHFR
CHGB CHLSN CHMP1A CHMP1B CHMP2A CHMP3 CHMP4A CHMP5 CHMP6 CHORDC1 CHP1 CHPF CHPF2 CHRAC1 CHRFAM7A CHRNA5 CHRNE CHST11 CHST12 CHST3 CHST7 CHSY1 CHTF18 CHTF8 CHTOP
CHUK CHURC1 CHURC1-FNTB CIAO1 CIAO2A CIAO2B CIAO3 CIAPIN1 CIART CIB1 CIC CIDECP1 CIMIP2C CIMIP5 CIMIP6 CINP CIP2A CIPC CIRBP CIRBP-AS1 CIRSR CISD1 CISD2 CISD3 CIT
CITED2 CIZ1 CKAP2 CKAP2L CKAP5 CKB CKLF CKLF-CMTM1 CKS1B CKS2 CLASP1 CLASP2 CLASRP CLCC1 CLCF1 CLCN2 CLCN3 CLCN6 CLCN7 CLDN23 CLDN6 CLDND1 CLDND2 CLEC11A CLEC16A
CLHC1 CLIC3 CLIP1 CLIP4 CLK1 CLK2 CLK4 CLN3 CLN6 CLN8 CLNS1A CLP1 CLPB CLPTM1 CLPX CLSPN CLTA CLTB CLTC CLU CLUH CMC1 CMC2 CMC4 CMIP
CMPK1 CMSS1 CMTM3 CMTR1 CNBP CNEP1R1 CNIH1 CNIH4 CNN3 CNNM1 CNNM2 CNNM3 CNOT1 CNOT10 CNOT11 CNOT2 CNOT3 CNOT4 CNOT6 CNOT7 CNOT8 CNOT9 CNP CNPPD1 CNPY2
CNPY3 CNPY4 CNST CNTD1 CNTLN CNTROB COA1 COA3 COA4 COA5 COA6 COA7 COA8 COASY COBLL1 COG1 COG2 COG4 COG5 COG7 COG8 COIL COL1A1 COL27A1 COL5A2
COL7A1 COLGALT1 COMMD1 COMMD10 COMMD2 COMMD3 COMMD3-BMI1 COMMD4 COMMD5 COMMD9 COMTD1 COP1 COPA COPB1 COPB2 COPE COPRS COPS2 COPS3 COPS4 COPS5 COPS7A COPS7B COPS8 COPS9
COPZ1 COPZ2 COQ10A COQ10B COQ3 COQ4 COQ5 COQ6 COQ7 COQ8A COQ8B COQ9 CORO1C CORO7 CORO7-PAM16 COTL1 COX10 COX11 COX14 COX15 COX16 COX18 COX19 COX20 COX4I1
COX5A COX5B COX6A1 COX6B1 COX6C COX7A2 COX7A2L COX7B COX7C COX8A COXFA4 COXFA4L2 CPD CPEB2 CPEB3 CPEB4 CPLANE1 CPLX2 CPNE1 CPNE4 CPNE7 CPNE8 CPNE9 CPPED1 CPSF1
CPSF2 CPSF3 CPSF4 CPSF6 CPSF7 CRADD CRAT CRBN CRCP CREB1 CREB3 CREB3L2 CREB3L4 CREBL2 CREBRF CREBZF CRELD1 CREM CRH CRIM1 CRIP1 CRIP2 CRIPT CRK CRKL
CRLF3 CRLS1 CRNDE CRPPA CRTAP CRTC2 CRY1 CRY2 CRYM CRYZ CS CSAD CSE1L CSF1 CSK CSKMT CSNK1A1 CSNK1D CSNK1G1 CSNK1G3 CSNK2A1 CSPP1 CSRNP1 CSRNP2 CSRP1
CSTF1 CSTF2T CSTF3 CT62 CTBP2 CTC1 CTCF CTDNEP1 CTDP1 CTDSP1 CTDSP2 CTDSPL2 CTNNA1 CTNNAL1 CTNNB1 CTNNBIP1 CTNS CTPS1 CTR9 CTSA CTSC CTSD CTSL CTTN CTU1
CTU2 CUEDC2 CUL2 CUL3 CUL4A CUL5 CUL7 CUTC CWC25 CWC27 CWF19L1 CXCL16 CXCL2 CXCL5 CXorf58 CXXC1 CYB561A3 CYB561D1 CYB561D2 CYB5B CYB5D1 CYB5D2 CYB5R4 CYBA CYBC1
CYC1 CYCS CYFIP1 CYP1B1 CYP20A1 CYP24A1 CYP26B1 CYP2R1 CYP2S1 CYP4F12 CYP51A1 CYREN CYRIB CYSRT1 CYSTM1 CYTH1 CYTH2 CYTH3 CYTOR CZIB D2HGDH DAAM1 DAB2 DAD1 DAGLB
DALRD3 DAP3 DAPK1 DAPK3 DARS1 DARS2 DAZAP2 DBF4 DBF4B DBI DBIL5P DBNL DBP DBR1 DCAF10 DCAF11 DCAF12 DCAF13 DCAF16 DCAF17 DCAF4 DCAF5 DCAF6 DCAF7 DCAF8
DCAKD DCBLD1 DCBLD2 DCDC1 DCLRE1A DCLRE1B DCLRE1C DCP1A DCP1B DCP2 DCPH1 DCPS DCTN1 DCTN2 DCTN3 DCTN4 DCTN5 DCTN6 DCTPP1 DCUN1D3 DCUN1D5 DCXR DDAH1 DDAH2 DDB1
DDB2 DDHD2 DDIAS DDIT3 DDIT4 DDRGK1 DDTL DDX1 DDX11 DDX11L10 DDX11L2 DDX12P DDX17 DDX18 DDX19A DDX19B DDX20 DDX21 DDX23 DDX24 DDX27 DDX28 DDX31 DDX39A DDX39B
DDX3X DDX41 DDX42 DDX46 DDX47 DDX49 DDX5 DDX50 DDX51 DDX54 DDX55 DDX56 DDX59 DEAF1 DECR2 DEDD DEDD2 DEGS1 DELE1 DENND10 DENND10P1 DENND3 DENND4A DENND4B DENND5B
DENR DEPDC1 DEPDC1B DEPDC4 DEPDC5 DEPTOR DERA DERL1 DERL2 DESI1 DET1 DFFA DFFB DGAT1 DGCR6 DGCR8 DGKE DGUOK DHCR7 DHDDS DHFR2 DHODH DHPS DHRS1 DHRS11
DHRS13 DHRS3 DHRS7 DHRS7B DHTKD1 DHX29 DHX30 DHX33 DHX34 DHX35 DHX37 DHX38 DHX40 DHX57 DHX8 DHX9 DIABLO DIAPH1 DIAPH3 DIDO1 DIMT1 DIP2B DIPK1A DIPK2A DIS3
DIS3L DIS3L2 DIXDC1 DKC1 DKFZP434J0226 DKK1 DKKL1 DLAT DLD DLEU1 DLG2 DLG4 DLGAP5 DLST DLX2 DLX3 DLX4 DMAC2 DMAC2L DMAP1 DMPK DMTF1 DMXL1 DNA2 DNAAF1
DNAAF10 DNAAF11 DNAAF19 DNAAF2 DNAAF3 DNAAF4-CCPG1 DNAAF5 DNAAF8 DNAAF9 DNAH14 DNAH3 DNAH7 DNAI1 DNAI4 DNAI7 DNAJA1 DNAJA2 DNAJA3 DNAJB1 DNAJB12 DNAJB14 DNAJB2 DNAJB4 DNAJB9 DNAJC1
DNAJC10 DNAJC11 DNAJC14 DNAJC16 DNAJC2 DNAJC22 DNAJC24 DNAJC25 DNAJC25-GNG10 DNAJC27 DNAJC27-AS1 DNAJC3 DNAJC30 DNAJC7 DNAJC8 DNAJC9 DNAJC9-AS1 DNLZ DNM1 DNM1L DNM1P41 DNM2 DNMT1 DNMT3A DNPEP
DNTTIP1 DNTTIP2 DOCK4 DOCK5 DOHH DOK1 DOLK DOLPP1 DOP1A DPAGT1 DPCD DPF1 DPH1 DPH2 DPH3 DPH5 DPH7 DPM1 DPM2 DPM3 DPP3 DPP8 DPP9 DPY19L2P2 DPY19L2P3
DPY19L3 DPY19L4 DPY30 DR1 DRAM1 DRAP1 DRC10 DRC2 DRC3 DRC4 DRC8 DRC9 DRG1 DRG2 DROSHA DSCC1 DSN1 DSTN DSTYK DTD2 DTL DTWD1 DTX2 DTYMK DUS1L
DUS2 DUS3L DUS4L DUSP1 DUSP10 DUSP11 DUSP12 DUSP14 DUSP19 DUSP28 DUSP3 DUSP4 DUSP5 DUSP5P1 DUSP6 DUSP7 DUT DVL2 DXO DYNC1H1 DYNC1I2 DYNC1LI1 DYNC2H1 DYNC2I1 DYNC2I2
DYNC2LI1 DYNLL1 DYNLL2 DYNLRB1 DYNLRB2 DYNLT1 DYNLT2B DYRK1B DYRK2 DYRK3 DZANK1 DZIP3 E2F1 E2F2 E2F3 E2F4 E2F6 E2F7 E2F8 E4F1 EAF1 EAPP EARS2 EBAG9 EBF1
EBNA1BP2 EBPL ECD ECE2 ECH1 ECHDC1 ECHS1 ECI1 ECI2 ECPAS ECSIT EDC3 EDC4 EDEM1 EDEM2 EDEM3 EDF1 EDN1 EDRF1 EEA1 EED EEF1A1 EEF1AKMT2 EEF1AKMT3 EEF1B2
EEF1D EEF1E1 EEF1E1-BLOC1S5 EEF1G EEF2 EEF2K EEIG1 EFCAB10 EFCAB11 EFCAB12 EFCAB13 EFCAB7 EFEMP1 EFHC1 EFHD1 EFHD2 EFL1 EFNA1 EFNA4 EFNA5 EFNB3 EFR3A EFR3B EFTUD2 EGLN2
EGR1 EHBP1L1 EHD1 EHD2 EHD3 EHMT1 EID2 EID2B EID3 EIF1 EIF1AD EIF1AX EIF2A EIF2AK1 EIF2AK2 EIF2AK3 EIF2B1 EIF2B2 EIF2B3 EIF2B4 EIF2B5 EIF2D EIF2S1 EIF2S2 EIF2S3
EIF3A EIF3B EIF3C EIF3CL EIF3D EIF3E EIF3F EIF3H EIF3K EIF3L EIF3M EIF4A1 EIF4A2 EIF4A3 EIF4B EIF4E EIF4E2 EIF4EBP1 EIF4EBP2 EIF4EBP3 EIF4G2 EIF5 EIF5A EIF5B EIF6
EIPR1 ELAC2 ELANE ELAVL3 ELF3 ELK1 ELK3 ELK4 ELL ELMOD2 ELMOD3 ELOA ELOC ELOF1 ELOVL1 ELP1 ELP2 ELP3 ELP5 EMC1 EMC10 EMC3 EMC4 EMC6 EMC7
EMC8 EMC9 EMD EME1 EME2 EMG1 EML2 EML3 EML4 EML6 EMP1 EMP3 EMSY EN2 ENAH ENC1 ENDOG ENDOV ENKUR ENO1 ENO1-AS1 ENO3 ENO4 ENOPH1 ENOSF1
ENSA ENTPD5 ENTPD6 ENTR1 ENY2 EOLA1 EP300 EP400 EP400P1 EPAS1 EPB41L4A-AS1 EPB41L4B EPC1 EPCIP-AS1 EPHA10 EPHA2 EPHB4 EPHX1 EPM2AIP1 EPN1 EPN2 EPOP EPRS1 EPS8 EPS8L2
ERAL1 ERAP1 ERBB2 ERBB3 ERBIN ERC1 ERCC1 ERCC3 ERCC4 ERCC5 ERCC6 ERCC6L ERCC6L2 ERCC6L2-AS1 ERCC8 EREG ERF ERG28 ERGIC2 ERH ERI1 ERI2 ERICH6 ERLEC1 ERLIN1
ERLIN2 ERLN ERMP1 ERN1 ERP29 ERP44 ERRFI1 ERVK13-1 ESCO1 ESCO2 ESF1 ESPL1 ESR2 ESRP2 ESRRA ESYT1 ESYT2 ETAA1 ETF1 ETFA ETFB ETFDH ETFRF1 ETHE1 ETNK1
ETS2 ETV2 ETV4 ETV5 ETV6 EWSR1 EXD1 EXD2 EXD3 EXO1 EXOC2 EXOC3L1 EXOC5 EXOC6B EXOC7 EXOC8 EXOG EXOSC1 EXOSC2 EXOSC3 EXOSC4 EXOSC5 EXOSC6 EXOSC7 EXOSC8
EXT1 EXT2 EXTL2 EYA4 EZH1 EZR F11R F2RL1 FAABTP FAAP100 FAAP24 FABP5P3 FADD FADS1 FADS2 FAF1 FAF2 FAH FAHD1 FAHD2A FAHD2B FAM110A FAM114A2 FAM117B FAM120A
FAM120AOS FAM120C FAM131A FAM133B FAM135A FAM13B FAM149B1 FAM151B FAM156A FAM161A FAM161B FAM162A FAM167A FAM168A FAM174A FAM174C FAM177A1 FAM185A FAM201A FAM216A FAM219A FAM219B FAM220A FAM222A FAM222B
FAM227B FAM234A FAM24A FAM24B FAM24B-CUZD1 FAM32A FAM43A FAM53C FAM76A FAM76B FAM81A FAM86B1 FAM86C1P FAM86C2P FAM86EP FAM86FP FAM89B FAM91A1 FAN1 FANCA FANCB FANCC FANCD2 FANCG FANCI
FANCL FANCM FANK1 FAR1 FARP2 FARS2 FARSA FARSB FASN FASTK FASTKD2 FASTKD3 FASTKD4 FASTKD5 FAU FBF1 FBH1 FBL FBXL13 FBXL14 FBXL15 FBXL17 FBXL18 FBXL19 FBXL19-AS1
FBXL20 FBXL3 FBXL6 FBXL8 FBXL9P FBXO11 FBXO17 FBXO21 FBXO22 FBXO24 FBXO25 FBXO27 FBXO28 FBXO3 FBXO31 FBXO32 FBXO33 FBXO36 FBXO38 FBXO45 FBXO46 FBXO48 FBXO5 FBXO8 FBXW11
FBXW2 FBXW4 FBXW5 FBXW7 FBXW8 FBXW9 FCF1 FCHO2 FCHSD2 FDFT1 FDPS FDX2 FDXR FEM1B FEM1C FEN1 FERMT2 FERRY3 FEZ2 FGB FGD6 FGF7P3 FGF7P6 FGF8 FGFBP3
FGFR1 FGFR1OP2 FGFR4 FGL1 FH FHIP1B FIBP FIGN FIGNL1 FIMP1 FIRRM FIS1 FITM2 FIZ1 FKBP10 FKBP14 FKBP15 FKBP1A FKBP1A-SDCBP2 FKBP2 FKBP3 FKBP4 FKBP9 FKBPL FLAD1
FLCN FLII FLJ13224 FLJ33534 FLJ37035 FLJ42351 FLNB FLOT2 FLRT3 FLT3LG FLVCR1 FLVCR1-DT FLYWCH2 FMC1 FMNL1 FMNL2 FN3K FN3KRP FNBP1 FNBP4 FNDC3B FNDC8 FNIP1 FNTA FNTB
FOS FOSB FOSL1 FOSL2 FOXA2 FOXA3 FOXD1 FOXD2 FOXH1 FOXJ1 FOXJ2 FOXJ3 FOXK2 FOXM1 FOXN2 FOXO3 FOXRED1 FPGS FRA10AC1 FRAT1 FRAT2 FRG1 FRG1BP FRMD6-AS1 FRMD8
FRS2 FRS3 FRYL FSAF1 FSCN1 FSD1L FSIP1 FSTL3 FTCDNL1 FTH1 FTL FTO FTSJ1 FTSJ3 FUBP1 FUBP3 FUS FUT2BP FUT8 FUZ FXN FZD2 FZD4 FZD5 FZD8
FZR1 G2E3 G3BP1 G3BP2 G6PC3 G6PD GAA GAB2 GABARAP GABARAPL1 GABPB1 GABPB1-IT1 GABPB2 GABRB3 GADD45A GADD45B GAK GALC GALE GALK1 GALK2 GALM GALNS GALNT10 GALNT13
GALNT14 GALNT2 GALNT4 GALR2 GALT GANC GAPDH GAPVD1 GAR1 GARIN5A GARIN5B GARRE1 GARS1 GART GAS2L3 GAS5 GATA3 GATAD1 GATAD2B GATC GATD3 GBA1 GBA1LP GBA2 GBE1
GBF1 GCAT GCC2 GCDH GCLC GCLM GCN1 GCNT3 GDAP1 GDAP2 GDE1 GDF15 GDF9 GDI2 GDPGP1 GEMIN4 GEMIN5 GEMIN6 GEMIN7 GEMIN8 GEMIN8P4 GEN1 GET3 GET4 GFER
GFM1 GFM2 GFOD2 GFPT1 GFUS GGA1 GGA2 GGA3 GGCT GGCX GGH GGN GGNBP2 GGPS1 GHITM GID4 GID8 GIGYF2 GIN1 GINS1 GINS2 GINS3 GINS4 GIPR GIT1
GIT2 GJA1 GJC1 GLA GLB1 GLB1L GLCE GLDC GLE1 GLG1 GLI1 GLI4 GLIS3 GLMN GLOD4 GLRX GLRX2 GLRX5 GLS GLT8D1 GLTPD2 GLUD1 GLYCTK GLYR1 GMCL1
GMEB2 GMNN GMPPA GMPPB GMPR2 GMPS GNA13 GNAI3 GNAL GNB2 GNG11 GNG12 GNG3 GNG5 GNL2 GNL3 GNL3L GNPAT GNPNAT1 GNPTG GNRHR2 GNS GOLGA1 GOLGA2 GOLGA3
GOLGA4 GOLGA5 GOLGA7 GOLGB1 GOLIM4 GOLM2 GOLPH3 GOLPH3L GOLT1B GON4L GON7 GORAB GORASP1 GORASP2 GOSR1 GOSR2 GOT1 GOT2 GPAA1 GPALPP1 GPAM GPAT3 GPATCH1 GPATCH11 GPATCH2
GPATCH2L GPATCH3 GPATCH4 GPATCH8 GPBP1 GPBP1L1 GPC1 GPC6 GPCPD1 GPD1L GPHN GPHRA GPHRB GPI GPKOW GPN1 GPN2 GPN3 GPR108 GPR137 GPR137C GPR158 GPR19 GPRASP3 GPRC5A
GPRC5C GPRIN1 GPRIN2 GPS1 GPS2 GPT2 GPX1 GRAMD1A GRAMD2A GRB10 GRB2 GRB7 GRIN1 GRIN2D GRIPAP1 GRK4 GRK5 GRK6 GRN GRPEL1 GRPEL2 GRWD1 GSDMD GSDME GSE1
GSK3A GSK3B GSPT1 GSR GSS GSTCD GSTK1 GSTO1 GSTO2 GSTP1 GSTZ1 GTF2A1 GTF2A2 GTF2B GTF2E1 GTF2E2 GTF2F1 GTF2H1 GTF2H2 GTF2H2B GTF2H2C GTF2H2C_2 GTF2H3 GTF2I GTF2IP1
GTF2IRD2 GTF3C1 GTF3C2 GTF3C3 GTF3C4 GTF3C5 GTPBP1 GTPBP10 GTPBP3 GTPBP4 GTPBP8 GTSE1 GTSE1-DT GUCD1 GUF1 GUK1 GULP1 GUSBP1 GUSBP2 GXYLT1 GYG1 GYS1 H1-0 H1-10 H1-10-AS1
H1-2 H1-3 H1-4 H2AC11 H2AC12 H2AC13 H2AC14 H2AC15 H2AC17 H2AC18 H2AC19 H2AC20 H2AC21 H2AC25 H2AC4 H2AC6 H2AJ H2AX H2AZ1 H2AZ2 H2BC10 H2BC11 H2BC12 H2BC13 H2BC14
H2BC15 H2BC17 H2BC18 H2BC20P H2BC21 H2BC26 H2BC3 H2BC4 H2BC5 H2BC6 H2BP1 H3-3A H3-3B H3C1 H3C10 H3C11 H3C12 H3C13 H3C14 H3C15 H3C2 H3C3 H3C8 H3P6 H4C1
H4C11 H4C12 H4C13 H4C14 H4C15 H4C16 H4C2 H4C3 H4C4 H4C5 H4C8 H4C9 H6PD HABP4 HACD1 HACD2 HACD3 HACL1 HADHA HADHB HAGH HAGHL HAP1 HAPLN3 HAPSTR1
HARBI1 HARS1 HARS2 HAS2 HAS2-AS1 HAS3 HASPIN HAT1 HAUS2 HAUS4 HAUS5 HAUS6 HAUS7 HAUS8 HAVCR1 HAX1 HBP1 HBQ1 HBS1L HCFC1 HCFC1R1 HCFC2 HCG11 HDAC2 HDAC3
HDAC4 HDAC5 HDAC7 HDAC8 HDDC3 HDGF HDGFL3 HDLBP HEATR1 HEATR3 HEATR5A HEATR5B HEATR6 HEBP1 HECTD1 HECTD3 HECTD4 HELB HELLS HELQ HELZ HERC1 HERC2P2 HERC4 HERPUD1
